Organism: Mus musculus
Source: Gene Ontology annotations
Aspect: molecular function
Evidence codes: IBA biological aspect of ancestor; IDA direct assay; IEA electronic annotation; ISO sequence orthology; ISS sequence or structural similarity

Genes annotated directly (5):
- Cyb5r3 (cytochrome b5 reductase 3): enables, ISO; ISS; IBA; IEA
- Por (cytochrome p450 oxidoreductase): enables, ISO; IEA
- Cyb5r2 (cytochrome b5 reductase 2): enables, IBA; IEA; ISO
- Cyb5r1 (cytochrome b5 reductase 1): enables, IBA
- Cyb5r4 (cytochrome b5 reductase 4): enables, IDA PMID:15131110; IBA; IEA; ISO; 1 more

Further genes annotated to more specific terms (1):
- Cyb5rl (cytochrome b5 reductase-like)

GO term: cytochrome-b5 reductase activity, acting on NAD(P)H
Catalysis of the reaction: 2 Fe(III)-[cytochrome b5] + NAD(P)H = 2 Fe(II)-[cytochrome b5] + NAD(P)+ + H+.
Identifier: GO:0004128
Parent terms: is a oxidoreductase activity, acting on NAD(P)H, heme protein as acceptor
Child terms with annotated genes: cytochrome-b5 reductase activity, acting on NADH (5)
